regulation of cardiac muscle cell action potential involved in regulation of contraction
Rattus norvegicus, Gene Ontology annotations

Any process that modulates the frequency, rate or extent of action potential creation, propagation or termination in a cardiac muscle cell contributing to the regulation of its contraction.

Identifier: GO:0098909
Parent terms: is a regulation of cardiac muscle cell action potential; part of regulation of cardiac muscle cell contraction
Aspect: biological process
Evidence codes: IC inferred by curator; IDA direct assay; IEA electronic annotation; ISO sequence orthology

Genes annotated directly (4):
- Cav3 (caveolin 3): involved in, IEA; ISO
- Camk2d (calcium/calmodulin-dependent protein kinase II delta): involved in, IC PMID:12676813
- Atp2a2 (ATPase sarcoplasmic/endoplasmic reticulum Ca2+ transporting 2): involved in, IDA PMID:9851937
- Fgf13 (fibroblast growth factor 13): involved in, IEA; ISO

Genes annotated directly: involved in, ISO (4):
- Akap9 (A-kinase anchoring protein 9)
- Cav1 (caveolin 1)
- Hcn4 (hyperpolarization activated cyclic nucleotide-gated potassium channel 4)
- Rangrf (RAN guanine nucleotide release factor)
